Organism: Canis lupus familiaris
Source: Gene Ontology annotations
Aspect: molecular function
Evidence codes: IEA electronic annotation

Genes annotated directly (1):
- CCR2: enables, IEA

GO term: chemokine (C-C motif) ligand 12 binding
Binding to chemokine (C-C motif) ligand 12.
Identifier: GO:0035716
Synonyms: CCL12 binding
Parent terms: is a C-C chemokine binding
